Organism: Gallus gallus
Source: Gene Ontology annotations
Aspect: biological process
Evidence codes: IEA electronic annotation

Genes annotated directly (1):
- HNRNPU (heterogeneous nuclear ribonucleoprotein U): involved in, IEA

GO term: RNA localization to chromatin
A process in which RNA is transported to and maintained in a part of a chromosome that is organized into chromatin.
Identifier: GO:1990280
Synonyms: RNA localisation to chromatin
Parent terms: is a RNA localization
